Organism: Homo sapiens
Source: DGIdb

Targets (5):
- PIK3CG (phosphatidylinositol-4,5-bisphosphate 3-kinase catalytic subunit gamma): inhibitor; GuideToPharmacology
- PIK3CD (phosphatidylinositol-4,5-bisphosphate 3-kinase catalytic subunit delta): inhibitor; ChEMBL, GuideToPharmacology, TTD
- PIK3CA (phosphatidylinositol-4,5-bisphosphate 3-kinase catalytic subunit alpha): inhibitor; GuideToPharmacology
- MTOR (mechanistic target of rapamycin kinase): inhibitor; GuideToPharmacology
- PIK3CB (phosphatidylinositol-4,5-bisphosphate 3-kinase catalytic subunit beta): inhibitor; GuideToPharmacology

Compound: ZANDELISIB
